Organism: Danio rerio
Source: Alliance of Genome Resources disease annotations
Evidence codes: IEA electronic annotation

Associated genes (22):
- cd28 (CD28 molecule): marker via orthology, IEA based on CD28 (Hsa)
- disc1 (DISC1 scaffold protein): implicated via orthology, IEA based on DISC1 (Hsa)
- il16 (interleukin 16): marker via orthology, IEA based on IL16 (Hsa)
- mhc2daa (major histocompatibility complex class II DAA gene): implicated via orthology, IEA based on HLA-DQA1 (Hsa)
- mhc2dga (major histocompatibility complex class II DGA gene): implicated via orthology, IEA based on HLA-DQA1 (Hsa)
- prf1.1 (perforin 1.1): marker via orthology, IEA based on PRF1 (Hsa)
- prf1.2 (perforin 1.2): marker via orthology, IEA based on PRF1 (Hsa)
- prf1.3 (perforin 1.3): marker via orthology, IEA based on PRF1 (Hsa)
- prf1.5 (perforin 1.5): marker via orthology, IEA based on PRF1 (Hsa)
- prf1.6 (perforin 1.6): marker via orthology, IEA based on PRF1 (Hsa)
- prf1.7 (perforin 1.7): marker via orthology, IEA based on PRF1 (Hsa)
- prf1.9 (perforin 1.9): marker via orthology, IEA based on PRF1 (Hsa)
- ren (renin): marker via orthology, IEA based on REN (Hsa)
- serpinf1 (serpin peptidase inhibitor, clade F (alpha-2 antiplasmin, pigment epithelium derived factor), member 1): marker via orthology, IEA based on SERPINF1 (Hsa)
- si:busm1-194e12.8 (si:busm1-194e12.8): implicated via orthology, IEA based on HLA-DQA1 (Hsa)
- slc6a4a (solute carrier family 6 member 4a): marker via orthology, IEA based on SLC6A4 (Hsa) | implicated via orthology, IEA based on SLC6A4 (Hsa)
- slc6a4b (solute carrier family 6 member 4b): marker via orthology, IEA based on SLC6A4 (Hsa) | implicated via orthology, IEA based on SLC6A4 (Hsa)
- trpc6a (transient receptor potential cation channel, subfamily C, member 6a): implicated via orthology, IEA based on TRPC6 (Hsa)
- trpc6b (transient receptor potential cation channel, subfamily C, member 6b): implicated via orthology, IEA based on TRPC6 (Hsa)
- vegfaa (vascular endothelial growth factor Aa): marker via orthology, IEA based on VEGFA (Hsa)
- vegfab (vascular endothelial growth factor Ab): marker via orthology, IEA based on VEGFA (Hsa)
- zgc:123107 (zgc:123107): implicated via orthology, IEA based on HLA-DQA1 (Hsa)

Disease: chronic fatigue syndrome
A syndrome that involves prolonged and severe tiredness or weariness that is unrelated to exertion, is not relieved by rest and for a minimum of six months and is not directly caused by other conditions.
Identifier: DOID:8544
Synonyms: CFS; chronic fatigue and immune dysfunction syndrome; Chronic Fatigue Disorder; chronic fatigue disorders; Chronic Fatigue Fibromyalgia Syndrome; chronic fatigue-fibromyalgia syndromes
Parent terms: is a muscular disease; is a syndrome; is a neuromuscular disease; is a encephalomyelitis; is a viral infectious disease
